# Primary malignant neoplasm of brain

Organism: Homo sapiens
Source: DisGeNET, curated associations
Class: Neoplastic Process

Associated genes (33):
- VEGFA (vascular endothelial growth factor A): score 0.32; CTD; 1 papers
- ALK (ALK receptor tyrosine kinase): score 0.30; CTD; 1 papers
- CCND1 (cyclin D1): score 0.30; CTD; 2 papers
- CDK4 (cyclin dependent kinase 4): score 0.30; CTD; 1 papers
- CDKN2A (cyclin dependent kinase inhibitor 2A): score 0.30; CTD; 2 papers
- CYP2C9 (cytochrome P450 family 2 subfamily C member 9): score 0.30; CTD; 1 papers
- DAPK1 (death associated protein kinase 1): score 0.30; CTD; 1 papers
- HRAS (HRas proto-oncogene, GTPase): score 0.30; CTD; 1 papers
- IL2 (interleukin 2): score 0.30; CTD; 1 papers
- ITGB2 (integrin subunit beta 2): score 0.30; CTD; 1 papers
- MGMT (O-6-methylguanine-DNA methyltransferase): score 0.30; CTD; 1 papers
- PCNA (proliferating cell nuclear antigen): score 0.30; CTD; 1 papers
- PON1 (paraoxonase 1): score 0.30; CTD; 1 papers
- PTCH1 (patched 1): score 0.30; CTD; 1 papers
- RELA (RELA proto-oncogene, NF-kB subunit): score 0.30; CTD; 1 papers
- S100B (S100 calcium binding protein B): score 0.30; CTD; 1 papers
- SMO (smoothened, frizzled class receptor): score 0.30; CTD; 1 papers
- SOD2 (superoxide dismutase 2): score 0.30; CTD; 1 papers
- SOX2 (SRY-box transcription factor 2): score 0.30; CTD; 1 papers
- SPP1 (secreted phosphoprotein 1): score 0.30; CTD; 1 papers
- TGFBR2 (transforming growth factor beta receptor 2): score 0.30; CTD; 1 papers
- TGM2 (transglutaminase 2): score 0.30; CTD; 1 papers
- IQGAP1 (IQ motif containing GTPase activating protein 1): score 0.30; CTD; 1 papers
- YAP1 (Yes1 associated transcriptional regulator): score 0.30; CTD; 1 papers
- IQGAP2 (IQ motif containing GTPase activating protein 2): score 0.30; CTD; 1 papers
- SIRT1 (sirtuin 1): score 0.30; CTD; 1 papers
- FJX1 (four-jointed box kinase 1): score 0.30; CTD; 1 papers
- EML4 (EMAP like 4): score 0.30; CTD; 1 papers
- DLL1 (delta like canonical Notch ligand 1): score 0.30; CTD; 1 papers
- DTX2 (deltex E3 ubiquitin ligase 2): score 0.30; CTD; 1 papers
- AMOT (angiomotin): score 0.30; CTD; 1 papers
- HES5 (hes family bHLH transcription factor 5): score 0.30; CTD; 1 papers
- NRARP (NOTCH regulated ankyrin repeat protein): score 0.30; CTD; 1 papers

UMLS: C0750979
